Organism: Arabidopsis thaliana
Source: Plant Cistrome DAP-seq (O'Malley et al. 2016) (part 2 of 2)
Assay: DAP-seq on native, methylated leaf genomic DNA
Peaks: 18206
Target rule: peak summit from 1,000 bp upstream to 200 bp downstream of the gene start

Genes with a peak near their start, continued:
LEJ1, AT1G70380, CYP94B3, AT5G28288, GH9B5, CFM3B, AT5G03060, AT4G24780, LHCA2, AT5G66568, AT3G49710, XTH2, NF-YB4, AT1G30280, AT1G67360, AT1G09195, AT3G22260, SUVH5, PBL1, AT1G44080, AT5G13880, AT1G17310, AT2G31140, AT2G03110, AT1G17545,
EMB2773, RIP5, AT2G25730, VAL3, AT2G19980, AT5G02240, AT4G23720, AT1G20910, AT5G42370, MAN5, AT2G27200, AT1G54520, CEV1, RABA5a, PKT3, AT4G34170, RNS1, AT5G25425, PDF2.1, ICR1, AT2G29340, AT3G56930, AT4G28703, AT4G37190, LINC2,
AT2G41190, AT4G14780, AT2G24340, AT3G59940, AT1G69828, GRP16, AT5G65207, EB1a, AT5G23155, AT1G61750, DFC, AT1G50160, AT3G50020, AT4G36770, MIRO1, CYP72A10, AT2G34140, AT3G03240, ETR2, DYL1, AT2G16385, APP1, AT4G39050, AT1G32763, RKP,
AT3G02490, TAS1B, WAVH1, LYK3, LpxB, AT5G62730, AT1G26665, PLPB, CRCK3, PP2-B15, AT1G64710, BHLH32, CPK4, AT2G43210, AT5G50340, MOT1, AT5G61620, PIA1, ABO5, MIR397b, AT4G13000, PEI1, AT5G46710, AT5G07800, BR6OX1,
AT4G13600, AT1G76640, MLP329, AT5G36230, AT5G21125, CPNIFS, AT4G26375, AT1G04480, AT5G66535, AT3G62070, AT2G34280, AT2G40480, PI4K GAMMA 7, AT1G77880, AT4G13495, AT4G22230, ALC, RBCS1A, DPBF2, AT2G20835, AT5G32619, AT4G13550, AT3G62450, ER, AT1G71360,
AT3G57850, AT3G23480, AT2G04115, AT3G48800, RAB11c, AT1G52750, AT1G50060, AT4G05340, AT4G30800, OTP87, AT3G51632, KAI2, bZIP58, AT3G25720, FUT3, AT5G16680, AT2G31040, AT4G09462, LIL3:2, AT3G14750, AT5G15780, AT4G28770, AT2G46493, emb2394, AT1G75760,
AT2G03913, AT3G15570, ARFB1B, ADF1, AT2G04850, AT2G41930, AT5G24080, AT5G16610, DIP2, AT3G30778, OZF1, MSRB7, GRF2, AT5G40180, AT5MAT, AT4G28775, MENG, RFC3, HA11, P1R1, AT4G22050, AT4G39700, AT4G12070, AT5G56325, ADNT1,
AT4G12890, ACX1, LCR49, OVA1, AT5G20700, NAC095, AT4G14160, AT1G28307, PDLP1, EDA21, AT5G35560, AT3G47010, AT2G21130, AT3G16040, SGT, RHA1B, BFT, AT5G53588, AT2G46192, AT5G63240, SPL3, AT5G22580, AT1G57540, AT4G38930, LSM3B,
AT3G58080, AT5G25400, LHCB4.3, AT1G30350, AT1G66290, AT1G77700, AT1G47410, AT5G14940, AT5G63340, AT1G60410, SIRB, AT4G19480, CDS1, AT4G09420, scpl18, AT1G45688, ERD10, AT4G33980, GATA29, TET5, AT3G22810, AT2G15440, AT1G52470, AT1G33710, sks18,
AT4G16090, AT4G37710, AT2G36695, AT1G53050, UBC20, AT2G34010, AT3G28880, AT3G13630, BOR1, AT1G68700, AT1G50050, HISN5B, ASHH1, AT4G07675, PHT3;2, AT3G47080, MIR169j, INT3, AT5G38960, AT2G17590, XIP1, AT2G38250, WDR5b, AT2G14510, AT3G21910,
EDA30, AT1G14890, AT5G50420, AT2G42690, AT1G66060, ASG8, PP2-A2, bHLH34, AT2G21010, ATSAC1, AT1G22100, AT1G12000, CW14, AT1G10657, AT4G26670, ACD5, AT5G10780, EMB2016, AT2G38180, AT5G36000, AT1G44130, AT4G08780, AT5G02000, E1 ALPHA, AT3G05746,
AT3G25400, AT5G09450, AT4G24410, VFB1, AT3G29075, AT3G23540, AT1G72120, AMSH1, AT1G64355, SRO2, UGT73D1, CYP705A22, AT4G28930, LCR6, AT4G10210, AT1G51240, HHP4, AT1G66020, AT3G06970, HSFA8, AT4G33070, DWA1, ATCSLA15, AT3G08620, TAT7,
AT1G69650, AT4G32350, AT3G27425, TUB9, MIR828, AT1G72790, AT3G16310, AT4G30370, AT2G09970, AT5G06330, GSTU10, AT1G11990, P4H2, AT3G58370, AT5G62130, AT3G25640, AT4G14260, AT2G45360, CYP81D11, AT5G50423, AT1G49220, AT5G42660, AT5G54970, PHF1, NRT1:2,
AT3G19320, OTP84, UGP2, ARF4, MGP1, AT4G10520, AT3G11830, GRP20, AT1G44085, XCP2, ENODL18, IP5PII, AT1G50410, AT3G17680, AT3G19055, AT1G31950, PHT1;1, TPX2, AT5G26160, AT1G02550, AT2G30190, AT3G43710, AT3G47295, AT1G33330, AT3G43402,
QWRF2, AT5G25420, SWC2, P5CS1, AT1G76280, MEE16, TPS3, AT5G64030, SOG1, AT2G01250, AT5G39990, AT1G31220, AT5G13830, AT2G14910, CRCK2, AT4G32378, AT4G05230, AT3G58310, AT4G37380, emb2170, AT4G12500, AT5G64572, AT2G37610, AT4G21250, AT5G55856,
AT4G40042, LTI30, AT3G47920, AT5G66530, AT3G10240, AT1G17940, AT3G58300, SPS1F, ABCD1, ROPGEF5, CYP709B1, AT1G57710, AT1G74770, POK1, AT4G12760, AT5G43000, ZIP5, AT3G02065, AT2G36630, AT1G26916, AT2G16505, AT3G51450, PUM8, AT3G20365, PHS1,
AT5G46260, AT5G41060, AT2G30985, AT1G76970, AT3G11780, RSH3, SK10, IAA15, AT1G31935, AT2G21210, AT5G64230, AT1G68580, AT1G74620, AT5G08690, AT5G56060, AT5G45910, MMZ3, AT1G70990, AT3G06590, OPT8, AT2G27180, AT5G16920, c-NAD-MDH2, MRB1, AT5G04347,
AT1G44920, AT1G64610, Lhca5, AT1G25370, AT1G31319, AT3G23330, UMAMIT6, NG1, SULTR1;1, AT4G04460, AT5G46060, AT1G70640, AT5G06490, AT5G41290, AT5G49690, AGL38, AT5G57345, LOX2, AT1G63600, AT1G36320, AT3G20870, AT5G24205, TKPR2, MIR416, AT3G17150,
AT1G65352, AT1G31050, AT5G61470, AT5G28052, AT1G62935, AT5G53140, AT1G52490, AT3G29000, AT4G17612, CLV1, CLE14, PSK1, SDG4, INVH, UMAMIT43-psi, AT5G56350, AT1G05040, AT3G43430, AT4G22170, AT2G19000, AT4G29680, LPAT4, GDU3, AT1G70040, AT3G20015,
AT1G10140, AT1G68430, AT1G36730, AT1G33900, AT3G24670, AT4G39361, AT1G30920, GUS3, AGL61, AT5G01365, AT5G38520, SHP1, AT3G28990, AT1G26130, AT1G75510, AT2G21920, LDL1, MKK10, AT3G11460, AT3G49150, AT1G56380, AT4G13580, IAA2, AT4G31875, BGL2,
AT5G35688, Hsp89.1, AT3G59110, CM3, AT3G05602, AT1G50350, AT2G23790, KCS8, AT2G30430, AT4G18850, AT1G29010, CIPK4, STE1, AT1G54095, 3BETAHSD/D1, CYP705A25, ALDH5F1, AT3G58250, BET9, AT4G10870, AT1G73210, AT5G03890, AT1G51900, NLM1, RING,
AT4G16695, WRKY54, AT5G35960, MEE62, HVT1, RR16, OEP6, TPR8, AT1G32090, MLP28, MIPS2, MEKK1, AT2G12646, TRZ3, AT1G15060, PP2-B12, AT4G13180, AT4G19112, CSTF64, AT3G27910, SULTR2;1, CKS1, AT3G01190, AT1G44835, NIG,
MYB41, AT3G25805, TMK1, AT3G04732, AT5G44582, AT5G01250, AT4G16180, CPK13, TFIIB, AT3G58560, AT4G12370, AT1G68820, AT1G74940, RMA3, AT4G05060, AT1G60900, CRF3, KPHMT1, AT5G03310, AT4G29950, AT3G61500, PEN3, AT1G76140, MAM1, NAC090,
VAP27-2, COL9, AARE, UBQ14, AT3G18840, AT1G44810, BBX29, IDD16, GPAT2, CK1, GLR2, UBC17, AT5G35510, AT4G17486, AT4G32375, AT4G13070, OFP5, AT5G61605, SWEET6, AT1G75180, CYP705A33, CYP86C1, MYB27, AT5G35945, LETM1,
AT4G00390, AMS, DIR5, AT3G19430, NYC1, MYB28, AT1G29357, RCI2B, VIP5, AT3G33528, FLA5, AT3G26910, AT5G38510, AT5G47290, AT5G22990, RHL41, NRPE7, GATA20, UGT75B2, BTS, AT1G53163, AT2G36090, AT1G52870, SPL15, AT2G16620,
AT4G13010, AT4G16000, AT5G05140, AT2G45990, AT5G12300, AT1G74490, AT1G67325, HB22, KCO1, GLTP2, AGL42, AT4G10820, AT4G17150, AT5G23160, HS1, AT4G33730, ALDH2C4, AT2G40240, AT4G26810, AT5G52882, AT4G26910, AT1G34575, AT5G37530, LAX1, AT4G09150,
AT2G16881, NAC046, AT4G25280, AT1G17147, AT1G27220, AT3G61390, MIR869, AT5G44562, AT5G13500, CYP94D2, AT5G59020, AT3G18060, FC1, AT1G75970, TPS2, AT1G60580, AT4G32790, MAML-4, RCI2A, AT2G12935, MIR157b, AT5G26262, PLL5, AT3G11150, AT5G38690,
AT5G26630, BGLU16, MET1, AT4G15630, AT5G55560, FEI2, UBC27, AT2G47500, GRF13, WRKY25, AT2G42835, NST-K1, AT3G24517, AT4G22190, AT2G25070, AlaAT1, MMH-1, CSY2, AT5G49448, AT2G42425, AT4G12065, AT1G02710, AT5G66780, ALA1, GGT1,
AT3G56320, AT1G70180, AT4G28420, AT5G08390, AT1G66460, AT5G26150, FRK1, LHT1, TOR, AT5G03250, AT1G29090, HCF106, UMAMIT38, AT1G35617, AT4G11560, AT1G80040, AT5G52690, PHS2, HTA11, AT3G62570, AAR3, UKL2, ABCG34, AT2G43550, AT1G71910,
GA2OX2, UBQ11, AT1G70782, TRN1, AT2G01330, AT3G18680, AT1G02810, ABS2, AT1G11170, WPP3, AT5G39000, SNRK2.2, AT3G09162, RAPTOR1, AT2G32520, LAC6, AT4G31470, RKL1, AT5G60548, RHA3A, AT1G74830, CIA2, AT5G17840, BGLU28, SCRL5,
AT4G39190, LHCB2.3, WRKY11, AT2G37585, AT3G30456, AT3G25715, AT3G24240, RTV1, MPK14, AT3G27880, AT1G65090, WRKY43, AT5G40316, LUL1, AT1G53366, AT1G68568, AT5G39840, AT3G50120, AT1G13410, RALFL12, AT4G02910, TIC, AT1G16020, AT3G48950, AT5G56260,
AT2G32470, AT4G32342, AT5G12980, AT1G66930, AT5G24318, AT4G08395, RBCS3B, AT5G55400, AT5G09630, AT1G02300, AT3G13594, ATPI4K ALPHA, MFP1, AT2G22030, HDG8, AT1G61190, RS31a, TUB1, AT5G05210, SNI1, VTE5, AT1G16960, AT5G15030, AT1G45160, AT3G58050,
MIR169e, AT1G19160, AT3G43833, AT4G27745, AT3G22710, AT1G75460, AT1G74010, AT3G44330, AGP7, AT4G14200, AT5G44950, AT1G50000, CAB1, AT1G47495, AT4G31895, SAUR29, AT3G01930, AT3G49560, SPK1, AT1G11145, MPC, AT5G46013, GLTP3, MCM9, CYP79B3,
IDH1, AT1G51930, AT3G58430, AT4G32640, AT5G48750, ALP, AT3G49490, CDKB1;2, AT4G34412, AT1G49580, AT5G39900, bbx23, HDA2, AT1G36675, AT3G27930, AT3G56891, SUVH2, AT5G35200, AT3G11630, AT3G11130, AT4G18690, LBD16, ENODL5, AT2G16365, AT2G34890,
AT3G15930, DML3, AT1G69510, FRB1, PR4, AT4G33810, AT1G58050, MSH5, AT3G47020, AT1G14460, PRXR1, AT3G24615, AT1G28140, ERD15, NCED6, AT2G15930, SSL2, AT4G29250, AT5G54520, AT1G11362, AT3G26000, AT4G37210, LCR12, AT1G80400, AT2G42660,
AT1G02080, AT4G10480, AT4G02750, AT3G21945, AT1G76590, AT5G03640, AT4G35610, AT1G29520, UPS2, AT1G22890, CYP714A2, AT3G26510, GPT2, XPL1, SCPL13, AT1G26620, BGLU9, AT2G02680, AT4G16141, HCF243, AT1G77600, AT3G06170, STY1, AT2G21420, AT1G17330,
LFY, AT4G25070, NAP12, AT3G24510, AT1G03350, AT5G46460, PP2-B1, AT1G22790, AT5G49870, AT2G23672, AT1G74055, OFP17, COR15A, AT4G19080, AMT2, AT2G26940, AT5G62910, AT1G75710, SAP7, AT4G17780, AT2G28720, AT5G53840, AT1G08035, AT5G46130, AFB3,
AT2G07200, SAG29, AT3G53075, AT2G32130, EMB2786, AT1G21420, AT2G21530, LCR17, NADK3, AT5G11310, AT3G55677, AT2G40350, AT4G23080, ABCG25, CYCD2;1, AT4G26650, CYP709B3, AT5G26610, ALD1, AT1G63430, AT1G78170, AT2G44010, CSLC12, AT1G07050, SNRNP-G,
AT2G32360, AT1G77100, MUM2, AT3G08520, AT5G47310, AT1G74780, AT3G08030, FTRA2, AT4G05265, FMA, AT1G72900, AT4G28240, AT5G17470, AT3G06145, AT1G22630, AT4G33080, ATG12A, AT5G25360, PEX11A, KNAT5, RLK, AT5G58530, OBP2, AT5G50930, TPR12,
PYL11, AT1G26410, AT4G16540, AT4G08028, AT4G36600, NAPRT2, SEN2, AT5G46840, AT3G55190, AT1G59835, AT3G07460, AAO3, AT2G30300, OXP1, AT1G05577, AT2G12405, AT5G45428, AT3G62010, CYP72A14, VLN5, AT1G75560, AT4G16080, AT1G48990, SAC8, AT3G45243,
RHA1A, AT2G25770, EMB2816, BI1, PCS1, AT1G64870, AT5G29807, AT2G37530, AT2G03390, CORI3, AT3G28940, AT2G36410, AT5G06030, AT5G37910, AT1G25422, AT5G51080, Hop1, AT3G04440, AT2G40110, CYP706A3, LCR48, AT2G06020, AT3G20555, IMS2, AT4G27130,
AT4G37860, AT5G19340, VPS2.1, CID3, AT1G10280, QWRF8, AT1G22250, AtPOT1b, NPU, AT4G03620, AT2G01820, GRF5, AT1G47317, MIR166g, HDA15, ADL6, CKX2, AT2G14110, AT3G43431, AT3G15630, CYCD4;1, AT2G28020, AT2G03310, AT4G32060, TPPG,
AT5G64395, PIN7, PRXCB, CLL2, AT3G48490, AT1G10660, SRPK4, AT5G46310, AT1G47470, AT5G50060, GRP9, AT3G10585, AT1G33940, AT4G31130, AT4G29654, TTN1, CRK12, J8, GI, AT3G62550, MPK18, delta-ADR, AT3G46280, AT1G26762, SNC4,
GRXS13, EXPA13, AT3G19200, AT3G17450, GLX2-1, AT5G07842, CUC1, AT1G67660, AT5G57200, PHT1;8, AT4G14720, LUG, AT4G25790, PROPEP3, AT1G04960, AT3G26240, CLC-F, AT1G77660, AT2G34820, AXS1, CDC27a, PANK2, AT2G36110, 4CL8, AT1G03760,
AT2G43500, THIC, CAX2, AT5G32440, ACR9, AT3G25240, DEX1, RAN4, AT3G55060, AT3G43340, AT5G06480, AT5G27280, TPK1, ZF2, AT2G30460, AT1G32420, FSD1, AT5G07570, AT1G77525, PEL1, GLR1.4, AT5G08391, AT3G23880, BBX28, AT1G31270,
AT3G60750, AT4G02370, IAA16, Y14, ATCHX8, DEG2, IGMT2, NACA2, AT4G18660, VND7, AT1G28000, AT3G20220, HMGB2, AT2G40570, LCR75, CDKE;1, AGP22, E12A11, ABCC15, AT1G68670, AT1G08800, AT5G23035, SQE2, DND1, AT2G20780,
AT1G18735, AT4G39760, AT3G18770, AT1G30730, AT5G23550, AT4G21366, AT2G31010, AT2G28810, MEE66, JAZ10, AT3G09670, AT5G32613, APC6, AT5G07770, CMPG2, SK 11, SCPL45, STS, CDC20.3, IDD2, AT5G04020, AT4G14240, AT1G28150, AT2G28120, IPS1,
AT1G20065, AT5G61920, AT5G17350, CYCP4;3, RLP16, AT5G09760, AT4G15690, AT2G13623, AT5G41400, NP1, ROPGEF7, AT2G30020, AT5G02210, GASA1, AT3G59480, AT2G02410, AT3G58570, AT3G59180, emb2746, Tic22-IV, SNRK2.3, AT5G37150, PIT1, NdhU, AT1G48430,
AT5G18450, RBE, AT2G07760, MEE34, AT5G35910, AT5G04045, FIP1, NET1C, GID1C, UGT71C5, SPX1, AT2G22750, BLH7, SBPASE, XTH9, AT5G19830, AT5G23180, AT5G56190, AT5G37210, AT4G00893, AT5G02580, ATMYC1, AT3G59350, AT1G11630, AT5G54400,
AMT1;3, ICME-LIKE2, GLIP5, VIM1, AT5G51570, GC1, AT1G09680, AT2G36730, AT3G06000, SHA1, AT2G38465, AAK6, AT1G22767, AT1G48490, WRKY55, AT1G23052, AT5G53610, AT3G49550, AT5G09490, AT4G29735, AT1G19410, CPK29, AT5G22700, HESO1, JAL34,
APK3, AT5G17730, AT1G77020, AT1G33607, AT1G27540, ATG8D, AT3G57770, AT2G27710, DHS2, AT4G21870, OBP4, PRP39-2, AT2G19582, AT5G37473, AT3G43930, AT3G12915, AT3G27809, AT3G29385, AT5G46040, AT1G69325, AT3G42970, SKS1, AT2G44030, AT2G15960, CYP707A2,
DOG1, AT4G27657, LCR30, AT3G20300, CP1, AT2G40008, GRF1, AT1G30430, RCE1, AT1G12672, PDE318, NAC097, AT2G22482, AT4G08380, AT5G47390, CCB4, AT3G57620, AT1G80440, SUVH3, HVA22J, AT5G65300, KAN3, QRT2, AT1G75880, WRKY7,
CYP96A9, AT3G55870, TET6, IKU1, AT1G30740, AT1G18810, SK1, AT2G44800, AT3G04760, PCL1, HAM2, CYP89A2, PLA2-BETA, AT2G34840, AT1G70390, AT1G21395, AT2G02498, IPT5, AT1G28810, AT4G36268, ZML1, AT2G27500, AT4G30040, AT2G30600, AT2G17880,
TPS4, AT5G49410, AT2G35260, AT1G30760, AT5G49610, LRX3, AT2G18310, LCR3, AT2G15770, GRP14, AT2G35430, OFP15, AT3G42148, AT1G05340, RING1A, AT3G56390, AGL54, AT5G56890, GATA9, AT5G08450, ML5, VIP3, UNE4, AT2G31345, AT2G25990,
AT5G41110, SDHAF2, LCR69, HIRA, AT1G47400, AT4G36500, AT4G17850, DRP3B, HTB9, VGT1, AT2G35155, AT5G25280, AT5G14080, LAC3, RPN5B, AT2G02490, MYB24, AT2G38410, AT1G17540, UBC4, GSTU26, AGL82, HXK3, AT5G55893, CID9,
PDIL5-3, AT3G04855, AT3G11920, AT4G22440, PDR2, NAI2, AT2G24693, AT4G19980, AT4G24973, MPK7, SEC3A, AT5G27690, AT1G01980, LSM8, ERF53, SNAP33, ACA10, AT4G26940, AT1G13160, GATL7, AT4G31240, AT5G55650, AT1G36510, AT4G37480, BGLU27,
AT2G25980, AT5G49120, KAT2, HAT22, AT3G58795, EXO70E2, AT4G11270, UMAMIT25, GRP7, UAP56b, HSD5, emb1796, AT3G11591, FZF, AT1G63560, AT2G44430, AT3G55550, AT1G16750, ATPK7, ANNAT4, GLL22, CHX18, WNK9, TRM26, CDR1,
TET14, AT1G79520, HCC1, NET2C, AT1G60200, AT3G05470, AT3G05327, APRL6, PLA2A, RPS5A, AT1G67455, AT3G20450, AT4G33280, AT5G51730, AT1G18950, AT2G41840, MYB72, RALFL29, ATI2, pBRP2, SHM6, AT2G04500, PR5, SCRL7, AT5G03930,
PAD4, AT1G70770, AIF1, AT4G31620, RALFL30, AT2G40500, LCD1, AT3G22345, AT2G37370, HSFB3, AT5G54560, AT2G24600, AT1G12850, AT5G63070, AT1G20920, AT1G49460, AT5G39250, SNZ, GAE6, AT3G01310, AT4G29610, AT1G59535, AT5G06370, AT5G44470, ATMS1,
AT5G43830, SBT4.13, AT2G13720, AT1G75160, ADS2, LKP2, AT5G15320, AT1G29480, AT5G59360, SCRL15, ACT9, AT1G12805, RVE1, AT3G12410, AT2G02730, SMAP2, EXLA1, AT3G23160, AT1G80510, MEKK3, AT5G03030, AT5G42000, AT1G52347, AT2G42470, AT1G75170,
CAF1, PHYA, AT3G20030, AT3G45525, AT4G30650, AT3G58540, PEX11D, SUC1, AT2G19150, DREB26, AT1G30090, PAN, PORA, XPO1A, AT5G60250, AT3G07760, CHL, AT5G57010, AT1G21660, LBD40, AT4G35110, AT2G18220, DEL2, AT2G05540, GSH1,
UBQ3, WNK8, AT1G71810, TMT2, PERK12, AT5G05060, BIR6, AT5G27820, AT5G44973, AT3G13140, PUM25, AT5G46600, PLS, AT1G62770, AT2G33760, AT5G23240, BST1, AT2G18240, EXPA25, AT2G02720, AT1G50620, AT1G14390, INV-E, SCRL16, AT1G12800,
GASA6, SUVR2, SYP41, AT2G41705, AT4G25225, CCD8, AT1G28950, AT5G66580, AT2G41670, ASL5, AT3G44980, PGRL1B, GH9B9, ML4, PEP, SOS3, BPC2, AT2G22370, AT2G38370, AT4G14103, AT2G33620, ISA3, MAP70-1, COPT3, AT3G59923,
BRL3, IDD12, PFK6, AT5G47930, AT3G05932, AT3G19740, AT1G65270, AT2G35585, PYD1, AT2G20360, AT4G29590, DET1, AT3G62840, VPS54, ENT1, AT4G08850, ATM1, AT1G68905, AT2G19730, AT2G32280, AT4G39970, RTFL14, AT3G56720, AT4G15680, AT1G29660,
AT5G38212, AT1G04320, AT2G18180, YUC1, AT1G64380, AT3G01850, AT4G37700, JAZ8, CB5-E, AT3G06660, AT1G42980, BNQ2, AT1G64470, AT5G61890, AT1G20890, AT1G73066, AT4G16563, AT5G58830, AT5G46720, AT2G20920, BBX13, BGLU6, AT5G64450, REV, AT3G22053,
A/N-InvC, AT3G14452, AT5G03490, TET11, AT1G48560, PUM11, AT1G20590, AT1G34280, AT1G20600, AT3G19274, MIR395c, ZIM, BRD4, LZF1, AT5G11830, AT3G62320, AP1, AT2G34290, AT5G10630, GSA2, AT3G50900, AT5G53960, AT2G27385, RAD23C, MTO1,
TCP12, EXO70E1, AT5G26220, AT5G04550, PDE329, SUVH9, ATERDJ2A, AVA-P4, AT3G18670, AT1G28306, AT1G53440, AT1G15125, AT2G15260, AT4G12140, SDH4, AT1G14688, AT4G03565, AT5G03995, SEX1, ELP1, IRE, RPS11-BETA, APD1, AT1G73570, ATL6,
AT4G12790, AT4G11911, STH, AT4G32000, AT5G60580, CEP3, TPS21, CXE13, AT1G42525, GLR3.4, FRD3, GA3, AT2G18720, PRA1.H, AT3G62060, MOS14, AT1G14600, AT5G19720, AT2G33160, AT4G10430, AT1G49490, AT1G51805, DAD2, AT3G24614, ARF11,
AT5G02610, AT2G29220, AT2G14700, CCL, AT5G61820, AT3G05741, SKdZeta, AT5G45275, AT2G41060, ETR1, EDA34, AT4G30030, AT3G05830, GUS1, WRKY14, AT5G11620, AT2G21195, AT1G16515, AT1G66173, AT1G50340, NAC069, CRT1, AT3G61170, AT5G01800, AT2G18360,
AT3G28660, AT5G41450, AT5G54365, AT5G47000, SDG11, AT3G57400, AT2G17723, AT2G28220, AT5G38100, ECT6, AT5G50940, AT2G31370, GN, AT2G39860, AT1G06090, cdc2cAt, ALPHA-SNAP1, AT5G23575, AT3G24690, VIM2, AT3G55070, AT4G12230, AT3G59210, AT2G41330, AT4G28181,
TPS03, RALFL15, FPF1, BCE2, AT1G26420, AT2G19802, AT4G21640, AT4G12170, AT2G36970, AT5G08460, AT3G16010, ASL15, AT1G15770, AT4G37510, AT3G11180, PP2-B11, AT3G20920, AT4G36590, AT1G19320, AT4G39020, AT1G11090, ERA1, RAS1, UBQ1, AT2G15740,
AT4G10080, SMG7, CBP20, AFH14, ALL1, WCRKC1, SYP121, TLP7, TRM18, AT2G26440, NHD1, AATP1, PHT1;2, AT2G12900, AT1G20940, AT2G04925, ROPGEF3, AT5G35690, AT1G66855, AT1G07680, AT4G17998, HB53, AT3G44610, RALFL32, AT4G26225,
FMO, CER1, AT1G05550, ABCI14, CSLB03, EMP1, AT5G57640, C/VIF1, AT5G43401, AT5G64110, TIM17-2, NLP7, AT4G10220, AT2G35130, ESL1, AT4G10140, AT3G60680, AT5G53010, AT1G73700, AT4G22214, AT5G45920, AT2G12475, PHT4;3, AT5G01750, AT3G04900,
AT5G06560, AT1G51230, ABCG12, AT4G19740, AT4G18650, AT4G30400, AT5G19710, AT1G52857, AT4G19180, AT5G55135, AT5G65500, AT1G62270, OZS1, AT5G07670, SIP1, AT5G41614, BGAL10, AT1G27030, AT4G13266, DDL, AT1G20795, AT1G27110, FNR2, AT1G62045, AT4G23870,
SLD1, AT4G39420, AT1G29070, AT2G35580, SMB, AT2G45180, GDPD5, AT3G62540, AT3G09405, AT2G02870, AT5G37570, AT5G41100, AT3G50764, AT5G44565, AT2G29060, AT3G61290, AT1G68920, AT3G25090, AT1G23170, AT2G47880, SR1, AT2G24860, HDG11, EDA5, AT3G56880,
AT5G52390, AT1G04570, AT2G15325, HDG3, AT5G66564, BBM, AT4G00890, AT1G79640, AT3G51057, AT1G80000, GT18, AT4G36180, MEE13, AT1G07100, AT5G50000, GAD4, AT3G61080, CYP716A1, AT5G60390, NHL3, AT5G53940, sks16, AT3G52440, AT5G65600, SAP5,
AT4G26390, AT1G61097, AT4G11300, CTF2B, AT5G36290, AT1G27530, AT1G59550, AT3G21680, ERD3, AT2G23348, AT3G21450, AT3G44100, AT2G29670, AT1G66310, AT3G25290, AT1G64385, MIR160c, ELF4, PAB8, DMT2, NUDX27, AGL21, AT1G33170, PLC1, AT3G49630,
AT5G59350, AT5G05657, AT2G43850, AT1G36350, CBL9, AT1G50470, CPSRP54, AT1G57590, AT3G45248, HB2, SAF1, CSLA02, AT1G48405, AT5G22160, AT4G13968, AT1G65200, AT2G25970, ATS1, AT1G16500, AT1G33770, ABF1, AGL23, MAP65-7, AT4G25250, AT2G13690,
AUF2, ATSYTF, AT5G57400, BGAL16, AT4G22990, AT5G41675, GA2OX6, AT3G46630, SBT3.5, AT5G09620, LCR5, COR27, GXM3, AT4G13060, AT1G48530, AT1G21835, AT5G37860, BPS1, AT1G21928, AT2G23910, CYP71B38, COR47, RBP47B, UNE12, AT3G16432,
AT1G52191, AT1G65550, AT3G54550, iPGAM1, AT4G10910, PRR7, WRKY39, NF-YC5, BGLU34, emb1644, AT5G62340, AT1G56418, CID6, AT3G51400, AT5G18500, AT1G70880, RER1B, RL2, PUB12, CAM7, ELF5, AT4G04972, ATL2, EDA25, MSL3,
PUM15, AT5G63500, AT5G20950, AT3G46390, AT1G73390, RPN8A, MEE11, AT5G43390, AT1G75570, AT2G38544, AT3G05130, UBP1A, AT4G15610, AT5G53592, AT5G55505, AT4G22870, AT2G23900, AT3G13433, SGS3, AT5G03970, AT4G32190, AT1G31540, DD18, PBS2, AT4G36510,
AT4G13130, IMPL2, AT1G66210, PAO1, FMO1, NLA, AK-HSDH II, AT5G59950, AT1G70110, eEF-1Bb1, AT1G34844, AT3G01860, NAC099, AT2G36724, AT5G23950, AT1G02330, AT1G25472, AT3G57490, emb1211, TPR13, AT1G28860, AT5G04730, AT1G67025, AT5G18990, AT1G13609,
XRN3, AT3G47550, AT5G15110, AT5G36130, AT3G66654, CYP710A4, PHB7, SWN, AT5G52020, AT5G09850, AT2G05330, TSD2, SYP31, AT1G15757, AT4G12290, AT1G26430, AT1G20640, AT1G54775, AT5G15750, HAM3, HSFA2, AT5G51380, AT1G36060, CYN, AT1G47810,
AT5G42050, AT3G43750, AT1G60000, AT1G68552, AT5G49420, YAK1, AT5G63180, AT4G30660, AT5G24155, SFR2, AT3G47800, LECRKA4.2, RAC10, MIF3, AT3G05193, AT1G76580, AT5G24210, AT3G45500, PDAT, AT1G02420, AT4G22217, AT4G27610, AT3G45093, AT5G43440, AT4G15545,
AT1G10650, IQD5, ARR11, AT5G26290, AT3G57470, AT1G47830, AT5G44585, ABF2, AT5G40270, AT5G09720, AT2G39870, AT3G03920, TET3, AT4G24320, XBAT35, AT1G24405, AT2G17710, AT4G11770, MES7, EXL4, AT5G14495, PLP8, RKF1, AT3G53250, AT5G36240,
AT3G20640, AT5G12060, AT1G09550, AT4G10200, AT4G20830, RGP1, AT4G01760, AT4G14740, AT1G53039, PERK10, AT5G48590, AT3G51090, AT1G78720, AT5G27330, AT4G25835, AT2G21200, PYL12, AT1G61095, AT2G42365, AT4G02660, AT5G10690, AT4G37950, AT5G41940, AT1G67020, WAT1,
MES17, CBL2, MGT2, AT1G54410, AT5G61290, AT3G05440, MIR395f, AT3G04020, AT2G38920, LEA14, AT3G58290, AT2G24880, FLA7, RBP1, AT1G60890, AT3G02610, bZIP75, AT2G36792, AT4G34550, AT5G26640, CPK27, CJD1, AT3G05937, MLO6, NAC071,
AT4G24610, EMB2777, AT2G34700, AT1G14470, CDKB1;1, AT5G43550, PGM, AT1G76720, AT4G31330, NRPB7, AT2G45434, AT1G72010, AT1G04280, RAC2, EMB1241, AT1G78500, AT5G10080, AT3G01202, AT3G61118, AT4G13840, AT3G49070, UGT88A1, ZIP10, GCT, XBAT34,
SBE2.2, MYB22, AT1G58410, SCPL51, AT1G57790, AT5G22555, AGP9, rps15ab, PHT2;1, AT1G61795, BBX8, AT2G40560, MYB73, AT1G32225, AT2G23160, ALN, GSTF8, THI2.2, AT3G06480, AT1G15620, AT3G21470, AT2G03565, AT5G08630, AT2G33300, ALDH6B2,
HSP1, AT3G46700, AT3G24750, AT2G46550, ADT4, ACT2, ORP3C, MYB66, BGAL11, MAP65-9, AT3G52302, AT4G04580, AT2G16980, AT1G28190, PMT5, PCS2, AGL80, DEG1, AT2G01300, TBL20, AT4G30090, ATPMEPCRC, G4, AT2G42640, SOBIR1,
AT5G53500, CNX2, FMO GS-OX4, AT5G39410, AT2G38510, AT2G26790, AT3G01240, AT1G47940, AT3G58390, AT3G27120, AT5G12900, BBX14, AT5G45450, IVD, ERF1, AT3G10035, TPST, AT1G01471, AT1G76728, AT1G35035, AT2G47280, SCPL19, MGT5, GPT, AT1G07990,
STOP1, AT3G16940, AT2G05420, SYD, RMA1, AT2G46630, AT3G02670, AT4G34780, MIR396a, PNT1, AT1G21090, AT4G15740, AT2G24670, AGO7, AT5G18245, AT3G57440, AT5G63200, AT2G27505, AT2G24830, PP2-A5, AT2G36470, AT2G22942, GLR2.3, AT2G36325, SCL21,
MYC4, BAM6, AT3G56330, AT3G51120, RECQL2, AT3G49890, AT5G23840, RALFL25, AT1G75190, BRCC36A, AT5G56940, PI-4KBETA2, AT1G14940, AT5G64880, DWF4, AT3G19330, AT5G03480, AT5G48655, AT2G46995, MAPKKK20, PYL13, PUX1, AT5G42420, AT4G39780, PrfB3,
MNP, PTF1, AT1G57770, TAR1, AT5G38386, AT4G16105, PUM7, CPK22, CNGC19, RABC2b, IDD5, ERF9, AT5G38270, AT4G39830, COR15B, AT2G40620, AT2G28990, WRKY61, PPa2, GATA11, GUS2, GALK, AT3G27090, AT2G14835, AT3G21950,
AT3G26511, PRR1, AT1G23037, BGAL8, AT3G14170, GRIK2, RPA32B, LYC, AT5G26250, SNC1, E13L3, MAP65-1, AT4G37432, NPX1, AT1G09176, LCR29, ARAC5, PWD, EXL2, AT5G41670, AOX1A, AT1G13607, AT1G26920, WOX7, AT4G04690,
AT2G43200, AT2G19290, CDKD1;3, EM1, AT5G46550, AT4G16195, AT3G20362, AT3G56140, AT5G59190, AT1G29670, AT5G25850, RAP2.9, AT3G04480, AT2G35345, NRPD2A, LSU3, AT2G43890, AT1G61060, AT4G11580, CWINV5, AT1G50660, AT1G75150, AT3G54060, AT4G24644, AT1G80450,
LBD35, FT, PUM14, AT2G03490, ATPD, UXS1, ckl8, SHD, ACHT2, AT5G54620, BON3, NAC007, AT4G09850, AT4G08640, AT3G28710, AT1G49200, PYL1, AT3G17580, AT5G18900, XLG2, AT5G40150, AT5G59100, AT3G30345, AT1G07135, RTFL21,
AT5G17080, AT1G02540, AT5G25820, AT1G31850, AT1G20490, AT1G79630, AT3G45670, AT4G24130, RRG, MC6, SMZ, AT5G24890, AT1G11320, CIPK25, AT3G18950, AT4G24110, AT1G07300, OASC, AT2G33280, AT3G20530, AT1G45244, ATHSP22.0, AT5G39090, AT1G56680, MHX,
AT2G38730, HRS1, AT1G06340, AT1G34042, AT5G55508, IGMT4, AT3G28310, BGLU10, AT1G45163, AT4G12410, AT3G50840, AT2G45020, AT2G33510, PFK1, AT1G71370, CAM4, AT5G44910, AT1G53282, YUC6, AT1G23750, AT4G33930, RVE2, DWF1, MIR169m, AT1G22570,
AT5G66180, AT1G74360, IGPD, AT3G15750, AT2G40660, AT5G18037, AT2G35605, ALY1, AT5G39910, OZF2, AT1G18850, HB32, JMJD5, FAB1B, AT5G18230, EXL5, AT1G21550, AT1G35550, SFP1, CIPK16, BRC1, AT5G66800, WRKY34, AT1G12845, CPN60B,
AT4G33945, AT5G22050, AT1G66180, AT1G55207, AT4G08874, AT1G78010, TCP2, PHL1, AT1G80780, AT5G52330, AT1G50920, AT4G28460, AT4G15060, NADP-ME3, UGT78D2, AT1G28590, XERICO, AT3G18700, CAO, AT1G50980, WRKY53, RBP45B, AT5G52130, AT2G16030, AT3G60980,
AT2G44798, AT4G05070, AT1G57780, EARLI1, TAG1, XYL4, AT5G44572, AT1G62220, AT5G44710, SHN2, AT5G44080, AT5G43710, UPL7, AT3G52480, GA2, AT3G61962, AT3G26750, UNE16, MES18, AT5G62300, AT1G76270, AT2G42900, AT1G76190, BIP1, AT1G64890,
AT3G19970, c-NAD-MDH1, AT3G22230, ABCG32, AT1G30250, AT1G31110, AT4G33500, AT5G44345, AT1G29370, DG1, MEE47, AT1G18130, AT2G28510, AT1G60680, AT1G35780, FUC95A, AT3G05050, AT5G54930, AT3G50320, AT1G20530, EXO70G1, AT3G51320, AT2G25185, AT4G08691, AT4G38050,
PAL1, ATGA2OX3, AT3G23770, AT2G28540, AT3G10290, AT3G42770, AT1G04420, AT5G18525, MIR853, AT5G41810, AT3G48180, AT2G43860, PP2-A4, AT5G47300, AT3G60290, CWLP, AT5G44450, AT2G28680, AT1G50970, HAT14, AT1G53420, RTFL19, ABCA3, AZG2, AT3G03590,
AT2G29370, MYB12, AT5G26673, BGLU19, AT4G31248, AT3G07840, TBL41, AGL19, AT1G19530, AT5G40155, FYD, AT1G04150, WRKY49, AT2G23390, AT3G21770, LDL2, AGL44, AT3G14030, AT1G45242, ACR5, FAH1, maMYB, AT5G15980, DHDPS2, AT3G27390,
AT1G70944, AT3G04840, AT4G23460, AT5G22080, AT1G11210, AT5G02460, AT5G25210, AT3G51720, AT2G01023, NUP1, AT4G03610, AT5G35698, UTR1, TPPF, RABG3d, AT3G60910, AT1G07901, AT5G23850, MIOX2, LYM2, AT2G03930, GSO2, AT1G20470, AT5G07620, XTH1,
AT5G07630, AT4G00238, AT5G49860, AT4G03150, MIR395e, AT5G30495, FRO8, AT1G76210, PIP1;4, AT1G30845, AT5G22520, AT2G04360, AT3G45210, RTFL2, AT5G63220, DHS, AT2G29180, AT5G65910, AT3G47160, HOL2, AT5G41660, TOE3, GPX2, MIR398a, MES16,
AT5G41690, ACR4, AT5G41630, AT5G54320, AT3G23360, EIL1, AT3G22430, CCR2, AT4G02900, AT3G27350, AT4G36460, HTA6, AT1G30240, AT5G49600, AT3G46470, AT3G26100, CYCP4;1, AT1G63950, AT5G48595, AT1G78760, DCP5-L, AT1G04430, CLC-C, AT1G68040, PP2-A7,
AT1G49230, UBC34, AT1G30290, AT5G24390, AT5G10625, AT1G23040, RR19, AT2G32710, HYR1, AT4G15075, MIM, SYP21, AT5G23405, AT5G24880, AT3G03030, AT3G06150, AT5G64870, STP9, AT2G38380, AT1G61260, AT5G62350, TIP1, LAG13, AT3G53930, APRR2,
AT5G55530, WRKY42, AT2G03460, SCPL11, LCR50, ADH1, SDH2-1, BGAL4, AT3G01750, AT4G19970, AT5G66840, AT3G04140, AT3G47680, AT5G56670, AT4G12900, AT5G43560, AT3G42800, SEC15B, ABCI8, AT5G16486, AT3G50130, CRK8, AT5G17340, WRKY12, LCR1,
AT5G58005, ADC1, FKF1, NCED2, VGDH1, MSS1, NPC5, AT3G43880, LCR84, CSLG3, AT5G41490, AT2G37580, AT3G02250, AT4G29120, AT1G71450, NCED4, ATGA2OX1, AT5G42567, MYB2, LPP2, CYP86C4, VND1, AT3G08570, AT4G38380, AT3G14200,
RCAR1, AT1G48195, AT1G11620, AT1G36920, AT1G34041, AT3G45710, AT2G40815, AT5G51790, CBF2, AT3G24513, AT4G27360, AT3G63090, AGL53, PDE331, AT5G12070, SCL30A, TNO1, AT4G31270, AT4G15061, AT4G03740, AT2G15950, AT1G53710, AT1G63580, AT5G61970, CYP705A32,
RIC4, AT1G22430, AT1G33870, AT5G51780, AT1G67190, AT1G47740, TOP1ALPHA, AT1G52780, AT5G25270, AT3G60700, MYB82, KCS21, GATA5, EDA6, QRT1, AT5G39240, AT5G50360, AT2G32315, AT1G31510, HA7, MYR2, SLP2, AT1G30016, AT3G15115, XT2,
AT5G48270, TTN5, AT5G40790, AT1G75640, AT3G59490, LBD25, AT3G07400, GLE1, AT5G14880, AT3G24332, AT5G24260, AT3G23170, AT4G26990, VTC2, UBC2, DAL1, THO7, AT2G29320, AT1G65907, AT5G49380, AT4G11570, AT2G19240, AT4G11970, AT5G39730, MTO3,
UGT76D1, AUR2, AT4G29700, AT3G52950, SCL30, AT4G16146, SOB5, AT3G61900, PLL1, AT1G29100, AT1G35510, GA20OX5, GR-RBP2, AT3G23950, AT2G04034, WNK5, AT3G45242, AT2G28040, AT1G72190, STP4, AT1G77145, AT1G16270, HEMA1, CRK18, QUA3,
AT5G41320, NDT1, AT5G02530, CEL3, SHB1, AT5G63690, AT1G19740, ARABIDILLO-1, AT1G07040, BIR1, AT3G55020, AT2G20330, NRT2.2, EXO70H2, AT4G32030, ATB' ALPHA, AT4G24330, MIR172c, AT1G47670, AT2G25330, NAPRT1, IAA6, ALIS5, AT3G62336, scpl44,
PUX2, AT1G35420, AT1G20250, AT2G24240, AMY3, AT3G62350, LDL3, AT5G17000, ACP3, cwINV4, CSD2, IWS2, NF-YA5, AT1G43610, AT4G22390, AT1G54880, AT4G17280, AT4G19390, MYB25, AT1G43665, GLR3.5, AT3G56130, AT1G63740, CYP71B14, TOM20-3,
AT4G20220, AT5G54130, TRM4, HB-2, PPR2, AT5G40290, WRKY56, SLAH4

Regulon: LHY binding targets
Family: MYBrelated
Product: Homeodomain-like superfamily protein
GEO sample: GSM1925527
